Set: FADD
Species: Homo sapiens
Database: Harmonizome dataset Pathway Commons Protein-Protein Interactions
Description: Fas (TNFRSF6)-associated via death domain. The protein encoded by this gene is an adaptor molecule that interacts with various cell surface receptors and mediates cell apoptotic signals. Through its C-terminal death domain, this protein can be recruited by TNFRSF6/Fas-receptor, tumor necrosis factor receptor, TNFRSF25, and TNFSF10/TRAIL-receptor, and thus it participates in the death signaling initiated by these receptors. Interaction of this protein with the receptors unmasks the N-terminal effector domain of this protein, which allows it to recruit caspase-8, and thereby activate the cysteine protease cascade. Knockout studies in mice also suggest the importance of this protein in early T cell development. [provided by RefSeq, Jul 2008] (NCBI Entrez Gene Database, 8772)
Link: http://www.ncbi.nlm.nih.gov/gene/8772
Set type: interacting protein
Association: protein-protein associations from low-throughput or high-throughput protein-protein interaction data
Measurement: association by data aggregation

Genes (90):
IKBKB, NRF1, IRF7, XPO5, STAT1, DAPK1, TNFRSF10A, RDX, DEDD, PARK7, MAVS, LTA, RHOA, LRRK2, FASLG, ABCA1, TNFAIP3, MOB4, AURKA, SPOP, MAP3K14, RYBP, CHUK, MAP2K7, OTUD7B,
TNFRSF1A, MSN, TRAF1, MADD, BMX, MAPK8, BIRC2, SUMO1, CRADD, TRAF2, PLK1, DAP3, EZR, YES1, CASP8AP2, CLIP3, EDA2R, SMPD1, CUL3, PEA15, RIPK3, EDAR, FAS, IRAK1, TRIM21,
MYD88, RAP1A, CASP10, LRRCC1, TNF, NACA, CSNK1A1, ARHGDIA, FAF1, TNFRSF10B, BID, DDX24, MAP3K1, TAB1, MBD4, RALGDS, LTB, TRADD, PRKCZ, KHDRBS1, SQSTM1, MKRN1, TNFSF10, CFLAR, XIAP,
CLTC, ANK3, UBC, NOL3, CASP3, RALBP1, DAXX, MAP3K5, HIPK3, PTPN13, BIRC3, CASP8, IKBKG, KRR1, RIPK1
